Organism: Homo sapiens
Source: miEAA, NPInter precursor

microRNAs (2):
hsa-mir-216b, hsa-mir-421

microRNA set: DNAJC7
